juvenile myelomonocytic leukemia
Xenopus tropicalis, Alliance of Genome Resources disease annotations

A myelodysplastic/myeloproliferative neoplasm that is characterized by the uncontrolled growth of monocytes.

Identifier: DOID:0050458
Synonyms: JMML; juvenile chronic myelogenous leukemia; juvenile myelomonocytic leukemias
Parent terms: is a myelodysplastic/myeloproliferative neoplasm; is a myeloid leukemia
Evidence codes: IEA electronic annotation

Associated genes (11):
- akap12 (A-kinase anchoring protein 12): implicated via orthology, IEA based on AKAP12 (Hsa)
- arhgap26 (Rho GTPase activating protein 26): implicated via orthology, IEA based on ARHGAP26 (Hsa)
- cbl (Cbl proto-oncogene, E3 ubiquitin protein ligase): implicated via orthology, IEA based on CBL (Hsa)
- flt3 (fms related tyrosine kinase 3): implicated via orthology, IEA based on Flt3 (Mmu)
- jak3 (Janus kinase 3 (a protein tyrosine kinase, leukocyte)): implicated via orthology, IEA based on JAK3 (Hsa)
- kras (KRAS proto-oncogene, GTPase): implicated via orthology, IEA based on Kras (Mmu)
- LOC100486059 (uncharacterized LOC100486059): implicated via orthology, IEA based on csw (Dme)
- nf1 (neurofibromin 1): implicated via orthology, IEA based on NF1 (Hsa), Nf1 (Mmu)
- ptpn11 (protein tyrosine phosphatase, non-receptor type 11): implicated via orthology, IEA based on PTPN11 (Hsa), Ptpn11 (Mmu), csw (Dme)
- ptpn11b (protein tyrosine phosphatase, non-receptor type 11, b): implicated via orthology, IEA based on csw (Dme)
- ptpn6 (protein tyrosine phosphatase non-receptor type 6): implicated via orthology, IEA based on csw (Dme)
